# hsa-miR-5585-3p

Organism: Homo sapiens
Source: DIANA-TarBase v9

Targets supported by HITS-CLIP (38):
- ZHX3 (zinc fingers and homeoboxes 3)
- NFAT5 (nuclear factor of activated T cells 5)
- TF (transferrin)
- YTHDC2 (YTH N6-methyladenosine RNA binding protein C2)
- RBFOX1 (RNA binding fox-1 homolog 1)
- ZMIZ1 (zinc finger MIZ-type containing 1)
- PLPPR5 (phospholipid phosphatase related 5)
- DHX9 (DExH-box helicase 9)
- TMEM38B (transmembrane protein 38B)
- EYA4 (EYA transcriptional coactivator and phosphatase 4)
- PPP6C (protein phosphatase 6 catalytic subunit)
- ARMC1 (armadillo repeat containing 1)
- PTBP2 (polypyrimidine tract binding protein 2)
- FMNL2 (formin like 2)
- SLAIN2 (SLAIN family member 2)
- FOXO1 (forkhead box O1)
- ALDOC (aldolase, fructose-bisphosphate C)
- GPM6B (glycoprotein M6B)
- FRY (FRY microtubule binding protein)
- RWDD3 (RWD domain containing 3)
- SOBP (sine oculis binding protein homolog)
- MAP4K4 (mitogen-activated protein kinase kinase kinase kinase 4)
- CLCN6 (Cl-/H+ antiporter 6)
- USP47 (ubiquitin specific peptidase 47)
- SHOC2 (SHOC2 leucine rich repeat scaffold protein)
- AKAP5 (A-kinase anchoring protein 5)
- SESN3 (sestrin 3)
- INO80 (INO80 complex ATPase subunit)
- GPRASP2 (G protein-coupled receptor associated sorting protein 2)
- CDK17 (cyclin dependent kinase 17)
- NEK7 (NIMA related kinase 7)
- ATP2B1 (ATPase plasma membrane Ca2+ transporting 1)
- RLIM (ring finger protein, LIM domain interacting)
- SSH1 (slingshot protein phosphatase 1)
- TTLL7 (tubulin tyrosine ligase like 7)
- ST8SIA3 (ST8 alpha-N-acetyl-neuraminide alpha-2,8-sialyltransferase 3)
- KIF5B (kinesin family member 5B)
- R3HDM1 (R3H domain containing 1)
